Compound: chlorpromazine
Species: Homo sapiens
Database: DSigDB
Evidence: ChEMBL activity

Targets (6):
- CYP1A2 (cytochrome P450 family 1 subfamily A member 2): AC50 3981.07 nM; AC50 1000.0 nM
- CYP2C9 (cytochrome P450 family 2 subfamily C member 9)
- CYP2D6 (cytochrome P450 family 2 subfamily D member 6 (gene/pseudogene)): AC50 398.11 nM; Potency 158.5 nM; Potency 398.1 nM; AC50 158.49 nM
- CYP3A4 (cytochrome P450 family 3 subfamily A member 4)
- THPO (thrombopoietin): Potency 12589.3 nM
- TP53 (tumor protein p53): Potency 10000.0 nM
